Organism: Homo sapiens
Source: ChEA3 tissue library, lung
Content: genes co-expressed with the factor in samples of this tissue

Co-expressed genes (300):
CTD-2285G11.1 CLDN34 DEFB109B CTC-312O10.2 CYP4A26P RP11-84A14.6 RP11-741G21.1 GPR79P RP11-481L19.3 RP11-481L19.2 RP13-210D15.4 XX-FW81066F1.2 AC131097.4 OR6U2P RP11-131M6.1 RP11-402G3.5 LGALS9DP OR8T1P HCG22 FXYD6-FXYD2 FAM25BP RP11-508N22.9 BCRP1 RP13-228J13.10 GRIFIN
OR5BK1P RP11-403I13.9 AC007272.3 MRPL35P3 TRIM26BP RP11-403I13.4 OR5E1P PTP4A1P6 NIPA2P1 RP1-172H20.4 RP11-119D9.4 REG3G RP11-672F9.1 OR10AB1P RP11-848G14.2 RP11-15B24.3 MYH7 FAM74A3 RP11-343C2.9 IFITM4P MED28P8 AQP2 AC073464.7 CCL27 BMS1P21
FAM238A OR52H2P RP11-727A23.8 BP-2171C21.2 ACSM5P1 RP11-613H2.1 OR5BT1P SPINK7 AC004381.8 RP5-937E21.8 RP11-303G3.6 GPAA1P1 RP11-586K12.13 OR2A42 COX7BP2 RP11-690I21.3 AC005779.2 CCDC196 AC055876.1 ENPP7P5 RP3-511B24.5 FAM25A OR5BA1P PFN1P4 OR7E101P
RP11-644F5.15 RP11-113C12.4 CR848007.2 AC007283.4 CTC-250P20.2 OR52V1P RPL23AP34 GS1-124K5.8 OR2A1 PDZK1P1 KRT18P60 RP11-477J21.2 NUP210P3 SIGLEC22P AL450992.6 CYP2G1P OOSP1 BMS1P3 RP11-645C24.4 RP11-166N6.3 RP11-346J10.2 RP11-100G15.12 RP11-1281K21.2 PGBD4P3 LINC02881
AC009120.3 PLGLA GOLGA8M RP13-210D15.9 OR6E1P ETDB BMS1P7 ENPP7P7 C14orf180 LY6L SPATA20P1 AGAP13P RP13-644M16.4 AC010642.2 RP11-403P17.5 RHOXF1P1 RP11-23J9.7 RP11-605P22.1 RP11-382B18.5 AC090774.2 AC093063.2 YTHDF3 CSPG4P5 UGT2B10 RP11-231C14.6
RP11-368M16.7 RP11-506K19.1 OR56B4 RP11-402G3.3 RP5-1173I20.1 AC018804.6 AC073135.8 CICP6 ANKRD20A17P ANKRD62P1 RP11-343C2.7 KRT8P47 DPYS RP11-157L3.6 AC213203.1 RP11-192N10.2 FAM151A PLGLB2 RP11-106M3.2 RP11-274B21.13 CTD-2649C14.1 ENPP7P4 RP11-141C7.2 RP11-752G15.4 CDRT15
RNF186 DPPA2P4 PPP1R2P4 RP11-322N21.2 TSSK1B RP11-266K4.1 RSU1P3 RP11-369J21.13 HCG27 RP4-665N4.4 ADAM21 LGALS17A RP11-182J1.14 RP11-505K9.4 TSSK2 TDH VENTXP6 RP11-123K3.4 IGHE PCBP2P1 HMGN2P28 RP11-23J9.6 KRTAP5-2 PDE4DIPP4 RP11-702H23.2
PFN1P3 RP11-184J23.2 TUBA3E LAP3 DEFB109A PFN1P6 RP11-686G8.1 MBL3P CSPG4P13 RP11-551L14.8 RP11-346M5.1 RP11-576N17.3 ACKR5 AL365273.1 ULK4P2 AC114737.3 AC005041.11 VPS11 CTD-2313N18.7 GKN3P RPL23AP51 PFN1P8 RP11-986G18.3 RP11-1305N21.3 AC018735.1
MRPS6P2 SMIM10L2B WASHC2FP AC243587.1 HMGN2P5 RPS21P4 RP11-1280N14.3 SIGLEC10 C5orf67 KIAA0040 RP11-340E6.1 AC007875.2 CYP4F25P AP005242.1 RNASE2 RP11-74M13.5 RP11-795F19.5 DEFB109D AC007389.1 HMGN2P38 RP11-250H24.2 RP13-33H18.1 GPR146 TRGV1 IMPA1P1
IRF5P1 RP11-440I14.4 FAM91A3P RP11-353N4.5 BMS1P4 CLEC19A RP4-614O4.11 AC023908.1 SEC22B DPPA2P3 AC027682.1 CLCP1 RBBP4P2 ANKRD18CP TNNI3K RP11-213G2.1 UGT2B17 BTNL10P TAS2R12P PRR13P1 RP11-322E11.6 RNASE3 SNX18P26 FOXS1 RP11-404P21.9
ZDHHC4P1 HMGN2P35 CDRT15P1 PARGP1 RP11-111F5.5 CH17-385C13.2 RP11-392E22.5 AC144568.4 CTD-2547E10.6 TUBA3D RP11-50E11.2 SULT1A3 GCSHP3 OR2A4 ENDOU NCAPGP2 RP11-342A23.1 GXYLT1P4 MUC22 ZNF512 CTC-527H23.1 UBE2Q2P11 CSNK2A3 RP11-206L10.8 ESRRAP2
AC005822.1 RP11-474N8.9 CASP1P2 CD99P1 RP11-360D2.1 GLUD1P6 SMURF2P1 OR56A7P OR2C3 TMED11P MEI4 HSD3BP5 RP11-697N18.3 PRSS51 BPIFB9P ENPP7P14 CCND2P1 UMOD RP11-192I24.1 ENPP7P1 REP15 PGAM2 BP-2189O9.2 RP11-211N8.3 FAM91A1

Transcription factor: ZNF705A (zinc finger protein 705A)
